Organism: Mus musculus
Source: miEAA, GO Annotations indirect mature

microRNAs (376):
mmu-let-7b-5p, mmu-miR-101a-3p, mmu-miR-101b-3p, mmu-miR-106a-5p, mmu-miR-106b-5p, mmu-miR-107-3p, mmu-miR-10a-3p, mmu-miR-10a-5p, mmu-miR-10b-5p, mmu-miR-1187, mmu-miR-1191a, mmu-miR-1192, mmu-miR-1194, mmu-miR-1195, mmu-miR-1198-5p, mmu-miR-1199-5p, mmu-miR-122-5p, mmu-miR-124-3p, mmu-miR-124-5p, mmu-miR-1251-5p, mmu-miR-125a-5p, mmu-miR-125b-5p, mmu-miR-1264-3p, mmu-miR-126a-3p, mmu-miR-126a-5p,
mmu-miR-127-3p, mmu-miR-128-3p, mmu-miR-129-1-3p, mmu-miR-129-2-3p, mmu-miR-129-5p, mmu-miR-130a-3p, mmu-miR-130b-3p, mmu-miR-132-3p, mmu-miR-134-5p, mmu-miR-135a-5p, mmu-miR-136-5p, mmu-miR-137-3p, mmu-miR-138-5p, mmu-miR-139-5p, mmu-miR-140-5p, mmu-miR-143-3p, mmu-miR-143-5p, mmu-miR-144-3p, mmu-miR-145a-5p, mmu-miR-146a-5p, mmu-miR-146b-5p, mmu-miR-148a-3p, mmu-miR-149-5p, mmu-miR-150-5p, mmu-miR-155-5p,
mmu-miR-15a-5p, mmu-miR-15b-5p, mmu-miR-17-3p, mmu-miR-17-5p, mmu-miR-181a-5p, mmu-miR-181b-5p, mmu-miR-181c-5p, mmu-miR-181d-5p, mmu-miR-182-5p, mmu-miR-1843a-3p, mmu-miR-185-5p, mmu-miR-186-5p, mmu-miR-188-3p, mmu-miR-1892, mmu-miR-1894-5p, mmu-miR-1896, mmu-miR-1897-3p, mmu-miR-1897-5p, mmu-miR-18a-5p, mmu-miR-1901, mmu-miR-1903, mmu-miR-190a-5p, mmu-miR-191-5p, mmu-miR-1912-3p, mmu-miR-1929-5p,
mmu-miR-1942, mmu-miR-1943-5p, mmu-miR-1946a, mmu-miR-1948-3p, mmu-miR-1949, mmu-miR-1953, mmu-miR-1955-3p, mmu-miR-1955-5p, mmu-miR-1956, mmu-miR-1958, mmu-miR-1964-5p, mmu-miR-1967, mmu-miR-196a-5p, mmu-miR-1983, mmu-miR-199a-3p, mmu-miR-199a-5p, mmu-miR-19b-3p, mmu-miR-1a-3p, mmu-miR-1b-5p, mmu-miR-200b-3p, mmu-miR-200c-3p, mmu-miR-203-3p, mmu-miR-204-5p, mmu-miR-205-5p, mmu-miR-207,
mmu-miR-208a-3p, mmu-miR-208b-3p, mmu-miR-20a-5p, mmu-miR-20b-5p, mmu-miR-210-3p, mmu-miR-211-5p, mmu-miR-216a-5p, mmu-miR-217-5p, mmu-miR-218-5p, mmu-miR-21a-5p, mmu-miR-22-3p, mmu-miR-223-3p, mmu-miR-224-5p, mmu-miR-23a-3p, mmu-miR-23b-3p, mmu-miR-23b-5p, mmu-miR-24-1-5p, mmu-miR-24-2-5p, mmu-miR-24-3p, mmu-miR-26a-5p, mmu-miR-26b-5p, mmu-miR-27a-3p, mmu-miR-27a-5p, mmu-miR-27b-3p, mmu-miR-28b,
mmu-miR-28c, mmu-miR-290a-5p, mmu-miR-291b-3p, mmu-miR-292a-5p, mmu-miR-296-5p, mmu-miR-297a-5p, mmu-miR-297b-3p, mmu-miR-297b-5p, mmu-miR-297c-5p, mmu-miR-298-5p, mmu-miR-29a-3p, mmu-miR-29b-1-5p, mmu-miR-29b-3p, mmu-miR-29c-3p, mmu-miR-300-3p, mmu-miR-301a-3p, mmu-miR-301b-3p, mmu-miR-3057-3p, mmu-miR-3057-5p, mmu-miR-3059-5p, mmu-miR-3061-3p, mmu-miR-3063-3p, mmu-miR-3064-5p, mmu-miR-3065-5p, mmu-miR-3067-5p,
mmu-miR-3071-5p, mmu-miR-3076-5p, mmu-miR-3078-5p, mmu-miR-3081-3p, mmu-miR-3082-3p, mmu-miR-3082-5p, mmu-miR-3084-3p, mmu-miR-3085-3p, mmu-miR-3086-3p, mmu-miR-3087-3p, mmu-miR-3089-5p, mmu-miR-3090-3p, mmu-miR-3092-3p, mmu-miR-3093-3p, mmu-miR-3097-3p, mmu-miR-3098-3p, mmu-miR-30a-5p, mmu-miR-30c-5p, mmu-miR-30e-5p, mmu-miR-31-5p, mmu-miR-3101-5p, mmu-miR-3102-3p, mmu-miR-3102-5p, mmu-miR-3103-3p, mmu-miR-3106-5p,
mmu-miR-3109-3p, mmu-miR-3110-5p, mmu-miR-3113-5p, mmu-miR-320-3p, mmu-miR-323-3p, mmu-miR-323-5p, mmu-miR-324-3p, mmu-miR-326-3p, mmu-miR-327, mmu-miR-329-3p, mmu-miR-33-5p, mmu-miR-330-5p, mmu-miR-335-3p, mmu-miR-335-5p, mmu-miR-337-3p, mmu-miR-338-3p, mmu-miR-338-5p, mmu-miR-339-5p, mmu-miR-340-5p, mmu-miR-342-3p, mmu-miR-343, mmu-miR-344b-3p, mmu-miR-344d-3p, mmu-miR-344e-3p, mmu-miR-344f-3p,
mmu-miR-344f-5p, mmu-miR-3470a, mmu-miR-3470b, mmu-miR-3472, mmu-miR-3473a, mmu-miR-3473c, mmu-miR-3475-3p, mmu-miR-34a-5p, mmu-miR-34b-3p, mmu-miR-34b-5p, mmu-miR-34c-5p, mmu-miR-351-5p, mmu-miR-3572-3p, mmu-miR-3618-3p, mmu-miR-362-3p, mmu-miR-362-5p, mmu-miR-363-3p, mmu-miR-363-5p, mmu-miR-365-3p, mmu-miR-369-3p, mmu-miR-374b-5p, mmu-miR-375-3p, mmu-miR-376b-3p, mmu-miR-376c-3p, mmu-miR-377-3p,
mmu-miR-380-3p, mmu-miR-381-3p, mmu-miR-384-3p, mmu-miR-3961, mmu-miR-3963, mmu-miR-3965, mmu-miR-3968, mmu-miR-3971, mmu-miR-410-3p, mmu-miR-412-3p, mmu-miR-425-5p, mmu-miR-429-3p, mmu-miR-431-5p, mmu-miR-448-3p, mmu-miR-449a-5p, mmu-miR-450b-5p, mmu-miR-451a, mmu-miR-452-3p, mmu-miR-452-5p, mmu-miR-455-3p, mmu-miR-465a-5p, mmu-miR-465b-5p, mmu-miR-465c-5p, mmu-miR-466a-3p, mmu-miR-466a-5p,
mmu-miR-466b-3p, mmu-miR-466c-3p, mmu-miR-466d-3p, mmu-miR-466d-5p, mmu-miR-466e-3p, mmu-miR-466e-5p, mmu-miR-466f, mmu-miR-466f-3p, mmu-miR-466h-3p, mmu-miR-466h-5p, mmu-miR-466i-3p, mmu-miR-466i-5p, mmu-miR-466j, mmu-miR-466k, mmu-miR-466l-3p, mmu-miR-466l-5p, mmu-miR-466m-3p, mmu-miR-466m-5p, mmu-miR-466n-3p, mmu-miR-466n-5p, mmu-miR-466o-3p, mmu-miR-466p-3p, mmu-miR-466p-5p, mmu-miR-466q, mmu-miR-467f,
mmu-miR-467g, mmu-miR-470-5p, mmu-miR-471-3p, mmu-miR-488-3p, mmu-miR-490-3p, mmu-miR-493-3p, mmu-miR-494-3p, mmu-miR-495-3p, mmu-miR-499-5p, mmu-miR-5046, mmu-miR-5098, mmu-miR-5101, mmu-miR-5104, mmu-miR-5106, mmu-miR-5107-5p, mmu-miR-511-3p, mmu-miR-511-5p, mmu-miR-5110, mmu-miR-5113, mmu-miR-5114, mmu-miR-5119, mmu-miR-5120, mmu-miR-5124a, mmu-miR-5125, mmu-miR-5127,
mmu-miR-5130, mmu-miR-5133, mmu-miR-5135, mmu-miR-532-5p, mmu-miR-539-3p, mmu-miR-541-5p, mmu-miR-543-3p, mmu-miR-546, mmu-miR-547-3p, mmu-miR-568, mmu-miR-582-3p, mmu-miR-590-3p, mmu-miR-590-5p, mmu-miR-592-5p, mmu-miR-598-3p, mmu-miR-615-3p, mmu-miR-615-5p, mmu-miR-653-5p, mmu-miR-665-3p, mmu-miR-669b-5p, mmu-miR-669c-3p, mmu-miR-669e-5p, mmu-miR-669f-3p, mmu-miR-669g, mmu-miR-669i,
mmu-miR-669j, mmu-miR-669m-3p, mmu-miR-669m-5p, mmu-miR-669n, mmu-miR-670-5p, mmu-miR-671-3p, mmu-miR-672-5p, mmu-miR-677-5p, mmu-miR-681, mmu-miR-683, mmu-miR-684, mmu-miR-686, mmu-miR-687, mmu-miR-692, mmu-miR-6927-3p, mmu-miR-693-3p, mmu-miR-694, mmu-miR-6945-3p, mmu-miR-6951-5p, mmu-miR-696, mmu-miR-7013-3p, mmu-miR-7026-5p, mmu-miR-703, mmu-miR-7035-3p, mmu-miR-7042-3p,
mmu-miR-706, mmu-miR-709, mmu-miR-712-5p, mmu-miR-717, mmu-miR-7217-5p, mmu-miR-7233-3p, mmu-miR-741-3p, mmu-miR-742-3p, mmu-miR-743a-3p, mmu-miR-743b-3p, mmu-miR-7578, mmu-miR-758-3p, mmu-miR-759, mmu-miR-760-5p, mmu-miR-764-3p, mmu-miR-7648-5p, mmu-miR-7a-5p, mmu-miR-7b-5p, mmu-miR-804, mmu-miR-875-5p, mmu-miR-876-5p, mmu-miR-882, mmu-miR-9-5p, mmu-miR-92a-3p, mmu-miR-93-5p,
mmu-miR-96-5p

microRNA set: RNA polymerase II transcription regulatory region sequence-specific DNA binding (GO:0000977)
